TORC2 complex
Homo sapiens, Harmonizome dataset GO Cellular Component Annotations 2023

A protein complex that contains at least TOR (target of rapamycin) and Rictor (rapamycin-insensitive companion of TOR), or orthologs of, in complex with other signaling components. Mediates the phosphorylation and activation of PKB (also called AKT). In Saccharomyces, the complex contains Avo1p, Avo2p, Tsc11p, Lst8p, Bit61p, Slm1p, Slm2p, and Tor2p. (Gene Ontology, GO_0031932)

Link: http://amigo.geneontology.org/amigo/term/GO:0031932
Set type: cellular component
Association: gene-cellular component associations from curated gene annotations
Measurement: association by literature curation

Genes (8):
PRR5 TELO2 MAPKAP1 RICTOR TTI1 PRR5L MLST8 MTOR
